S-methyl-5-thioadenosine phosphorylase activity
Gallus gallus, Gene Ontology annotations

Catalysis of the reaction: 5'-methylthioadenosine + phosphate = adenine + 5-methylthio-D-ribose 1-phosphate.

Identifier: GO:0017061
Synonyms: 5'-methylthioadenosine phosphorylase activity
Parent terms: is a purine-nucleoside phosphorylase activity
Aspect: molecular function
Evidence codes: IEA electronic annotation

Genes annotated directly (2):
- MTAP (methylthioadenosine phosphorylase): enables, IEA
- LACC1 (LACC1 laccase domain containing 1): enables, IEA
